Gene list: PMC5731705-pone.0189664.s004.xlsx-DN Vs control-GO 0032501
Species: Homo sapiens
Database: Enrichr library Rummagene signatures
Study: PMC5731705
Set type: gene sets mined from supplementary tables of open-access papers
Resource: https://rummagene.com/

Labelled down (296):
SORT1 GAS7 HSPA2 TEAD4 PSG1 EGR2 SERPINF1 OSTM1 MGST1 BDKRB1 COL11A1 KAZALD1 GNG5 MAGED1 LAMB3 SEMA4B CLEC3B TLE3 NEK2 FST TWIST1 KCNK15 ITGA2 TGM2 AMPD3
PLK2 ROR1 HOXB5 ZMIZ1 CENPF ERRFI1 PTN NRP2 TIPARP NPAS1 AEBP1 OXCT1 STC2 SATB1 CENPE DTNA PLXNA3 CRIM1 COMP ITGA6 NTN1 SALL1 STMN2 MFGE8 FAP
TBX18 GPNMB PKDCC LMCD1 RSAD2 OSR2 GDF10 GBP1 KCNK2 CSPG4 DUSP6 MIF STX3 SGCG PDGFD MKX RSPO3 IER2 NRG1 MMP14 PCDH18 GNG2 KLF2 PTTG1 GBP2
FMOD PTTG2 IGF2R ADM2 RGCC POU2F2 CHI3L1 HNMT CIT NNMT CNTNAP1 IFITM1 VEGFC CYBA ADAMTS5 OXTR FOS CYP1B1 APOD KIF20B CBX5 OLFM2 COL7A1 ACE NES
HSPB7 IGF2BP3 GBA1 SIM2 HEXIM1 MET ADCY3 ACTG2 RHOB AURKA PSG9 EFEMP1 SLC1A4 GNG5B HS6ST1 PPL TBX3 HOXB7 CRISPLD2 PDGFRB PSG8 HDAC9 SERPING1 SMPD1 RPS6KA2
DDR1 IL4R AKR1C4 GPM6B NRN1 DPP4 CCNYL3 CEACAM5 CLU SAT1 KCTD15 ACVRL1 SOD2 MAPK8IP3 SOX4 PSG4 ASPM PSG3 F2RL2 CCNB1 CCNYL1 UCHL1 COL8A2 MAFB CTSS
BDNF NAMPT IFIH1 FOXQ1 GBP3 HOXB8 PLA2G4C RAC2 COL15A1 NINJ1 PCSK9 KIT NOTCH3 ABCA1 IGFBP2 MMP12 DHCR24 IFITM3 ID1 AKR1C3 PSG6 IL1RN KIF14 TYRO3 RDH10
PRDM1 CYP26B1 TRIB2 SEMA5A TNFAIP6 HOXB4 CEACAM1 CUL4B ANKH CEACAM21 TNXA SPRY4 DUSP10 PSG7 CSF3 CTSK ANTXR1 THBS4 BOC CRLF1 HMOX1 HK2 MYLIP TNFRSF21 AKR1B1
NCAM1 NFKBIA HIC1 NFIB C3 SFRP1 SERPINB2 CNGA3 TWIST2 MDK AKR1C2 DYRK1B KIF18A PLXNB3 FZD4 BMP2 DYNLRB1 RUNX3 ADCY7 AKR1C1 TP53INP2 STMN3 EMP1 TANC1 HERC6
PLXNC1 KANK1 MEOX2 PLCG1 GM2A EDN1 CEACAM7 GADD45B SPOCK1 ZC3H12A UNC5B SLC29A1 MEIS1 TNXB RIGI PTTG3P ENC1 EPS8 MFAP4 TPP1 CCL2 ID2 BST2 CRYAB MYL9
GSDME ITGA3 GLIS2 EFNB1 GUCY1B1 IL7R IGFBP5 WNT5A IL1B CCNB2 WNT16 MATN2 CEACAM6 POLR2G TMEM176B ETV5 HOXC4 HSPB1 GRIK2 PDE4B ANGPT1 TFPI2 UNG AGRN CCNYL2
ACVR2A FOXP1 ALCAM MID1 CCN2 LDB1 SPON2 PTPRN ECM1 SLIT3 EPAS1 HOXB3 E2F1 EGR1 COL5A3 NEXN MFAP5 SERPINB7 DUSP4 ID3 AQP1
